Organism: Homo sapiens
Source: Enrichr library Jensen COMPARTMENTS
Set type: proteins located in a subcellular compartment
Resource: http://compartments.jensenlab.org/

Genes (9):
- ADSL (adenylosuccinate lyase)
- AMPH (amphiphysin)
- COX5A (cytochrome c oxidase subunit 5A)
- DNM1 (dynamin 1)
- DNM1L (dynamin 1L)
- DNM3 (dynamin 3)
- F10 (coagulation factor X)
- F2 (coagulation factor II, thrombin)
- SH3GL2 (SH3 domain containing GRB2 like 2, endophilin A1)

Gene list: Lipid tube
